# gluconeogenesis pathway

Organism: Mus musculus
Source: Rat Genome Database Pathway Ontology annotations
Evidence codes: IEA electronic annotation; ISO sequence orthology; TAS traceable author statement

The gluconeogenic pathway involves the synthesis of glucose from noncarbohydrate precursors. They include the glycolysis products pyruvate and lactate, citric acid cycle intermediates and the carbon skeletons of many amino acids.

Genes annotated directly (17):
- Pgk1 (phosphoglycerate kinase 1): IEA from KEGG; ISO PMID:15720133; ISO PMID:3091090
- Gapdh (glyceraldehyde-3-phosphate dehydrogenase): IEA from KEGG; ISO from SMPDB; ISO PMID:15720133
- Pcx (pyruvate carboxylase): ISO from SMPDB; ISO PMID:18613815; ISO PMID:4353083; 1 more
- Aldoa (aldolase A, fructose-bisphosphate): IEA from KEGG; ISO from SMPDB; ISO PMID:5251864
- Eno1 (enolase 1, alpha non-neuron): IEA from KEGG; ISO from SMPDB; ISO PMID:2966075
- Fbp1 (fructose bisphosphatase 1): IEA from KEGG; ISO from SMPDB; ISO PMID:11440903; 1 more
- Pgam2 (phosphoglycerate mutase 2): IEA from KEGG; ISO from SMPDB; ISO PMID:15720133; 1 more
- Pfkfb1 (6-phosphofructo-2-kinase/fructose-2,6-biphosphatase 1): TAS PMID:15170386
- Pck2 (phosphoenolpyruvate carboxykinase 2 (mitochondrial)): IEA from KEGG; ISO PMID:11440903; ISO PMID:18613815; 3 more
- Aldob (aldolase B, fructose-bisphosphate): IEA from KEGG; ISO PMID:5251864
- Fbp2 (fructose bisphosphatase 2): IEA from KEGG; ISO PMID:11440903; ISO PMID:4353083
- Got2 (glutamatic-oxaloacetic transaminase 2, mitochondrial): ISO PMID:2966075
- Eno2 (enolase 2, gamma neuronal): IEA from KEGG; ISO PMID:15720133
- Pck1 (phosphoenolpyruvate carboxykinase 1, cytosolic): IEA from KEGG; ISO from SMPDB; ISO PMID:11440903; 5 more
- G6pc3 (glucose 6 phosphatase, catalytic, 3): ISO PMID:11440903; ISO PMID:4303362; ISO PMID:4353083
- G6pc1 (glucose-6-phosphatase catalytic subunit 1): IEA from KEGG; ISO from SMPDB; ISO PMID:11440903; 2 more
- Got1 (glutamic-oxaloacetic transaminase 1, soluble): ISO PMID:2966075

Genes annotated directly: IEA from KEGG (41):
Aldh7a1, Eno1b, Pklr, Gck, Adh7, Acss1, Hkdc1, Hk3, Ldhb-ps, Aldh1a3, Acss2, Pfkm, Pdha2, Adh1, Dld, Adh5, Pdhb, Dlat, Aldh2, Aldh3b3, Ldha, Pfkp, Ldhal6b, Ldhc, Pgm2,
Aldoc, Aldh1a1, Pdha1, Aldh3a2, Aldh3a1, Gapdhs, Aldh1b1, Adpgk, Hk1, Eno3, Adh4, Pgk2, Ldhb, Pfkl, Aldh9a1, Aldh3b1

Genes annotated directly: IEA from KEGG; ISO from SMPDB (7):
- Gpi1 (glucose-6-phosphate isomerase 1)
- Tpi1 (triosephosphate isomerase 1)
- Pgam1 (phosphoglycerate mutase 1)
- Bpgm (2,3-bisphosphoglycerate mutase)
- Pgm1 (phosphoglucomutase 1)
- Galm (galactose mutarotase)
- Hk2 (hexokinase 2)

Genes annotated directly: ISO from SMPDB (6):
- Slc25a11 (solute carrier family 25 (mitochondrial carrier oxoglutarate carrier), member 11)
- Pank1 (pantothenate kinase 1)
- Mdh2 (malate dehydrogenase 2, NAD (mitochondrial))
- Slc2a2 (solute carrier family 2 (facilitated glucose transporter), member 2)
- Mpc1 (mitochondrial pyruvate carrier 1)
- Slc37a4 (solute carrier family 37 (glucose-6-phosphate transporter), member 4)

Identifier: PW:0000641
Parent terms: is a glycolysis/gluconeogenesis pathway; is a glucose biosynthesis pathway
